# Localized Carcinoma

Organism: Homo sapiens
Source: Enrichr library DisGeNET
Set type: genes associated with a disease
Resource: https://www.disgenet.org

Genes (10):
- BMP6 (bone morphogenetic protein 6)
- CBX3 (chromobox 3)
- CD44 (CD44 molecule (IN blood group))
- KLK2 (kallikrein related peptidase 2)
- KLK3 (kallikrein related peptidase 3)
- MDM2 (MDM2 proto-oncogene)
- NME1 (NME/NM23 nucleoside diphosphate kinase 1)
- NME1-NME2 (NME1-NME2 readthrough)
- NME2 (NME/NM23 nucleoside diphosphate kinase 2)
- NRBP1 (nuclear receptor binding protein 1)
